# Prostate cancer, familial

Organism: Homo sapiens
Source: DisGeNET, curated associations
Class: Neoplastic Process

Associated genes (69):
- RNASEL (ribonuclease L): score 0.70; CTD, GENOMICS_ENGLAND, ORPHANET; 2 papers
- HOXB13 (homeobox B13): score 0.60; CTD, ORPHANET; 1 papers
- ELAC2 (elaC ribonuclease Z 2): score 0.60; GENOMICS_ENGLAND, ORPHANET; 2 papers
- MSR1 (macrophage scavenger receptor 1): score 0.58; GENOMICS_ENGLAND, ORPHANET; 3 papers
- CHEK2 (checkpoint kinase 2): score 0.52; CTD, ORPHANET; 1 papers
- BRCA2 (BRCA2 DNA repair associated): score 0.38; ORPHANET; 1 papers
- BRCA1 (BRCA1 DNA repair associated): score 0.36; ORPHANET; 2 papers
- CDKN1B (cyclin dependent kinase inhibitor 1B): score 0.33; CTD; 1 papers
- MSMB (microseminoprotein beta): score 0.32; ORPHANET; 3 papers
- CDH1 (cadherin 1): score 0.31; CTD; 2 papers
- EPHB2 (EPH receptor B2): score 0.31; ORPHANET; 1 papers
- NBN (nibrin): score 0.31; ORPHANET; 2 papers
- SRD5A2 (steroid 5 alpha-reductase 2): score 0.31; ORPHANET; 0 papers
- ARHGAP6 (Rho GTPase activating protein 6): score 0.30; CTD; 1 papers
- ATM (ATM serine/threonine kinase): score 0.30; CTD; 1 papers
- BCL2 (BCL2 apoptosis regulator): score 0.30; CTD; 1 papers
- CASP8 (caspase 8): score 0.30; CTD; 1 papers
- CHD3 (chromodomain helicase DNA binding protein 3): score 0.30; CTD; 1 papers
- DNMT3B (DNA methyltransferase 3 beta): score 0.30; CTD; 1 papers
- DOCK2 (dedicator of cytokinesis 2): score 0.30; CTD; 1 papers
- TOR1A (torsin family 1 member A): score 0.30; CTD; 1 papers
- MECOM (MDS1 and EVI1 complex locus): score 0.30; CTD; 1 papers
- HLA-DOA (major histocompatibility complex, class II, DO alpha): score 0.30; CTD; 1 papers
- INCENP (inner centromere protein): score 0.30; CTD; 1 papers
- ITGB8 (integrin subunit beta 8): score 0.30; CTD; 1 papers
- MBNL1 (muscleblind like splicing regulator 1): score 0.30; CTD; 1 papers
- MMP14 (matrix metallopeptidase 14): score 0.30; CTD; 1 papers
- MYO9B (myosin IXB): score 0.30; CTD; 1 papers
- PAX9 (paired box 9): score 0.30; CTD; 1 papers
- POU2F2 (POU class 2 homeobox 2): score 0.30; CTD; 1 papers
- MAP2K1 (mitogen-activated protein kinase kinase 1): score 0.30; CTD; 1 papers
- TCF4 (transcription factor 4): score 0.30; CTD; 1 papers
- HNF1B (HNF1 homeobox B): score 0.30; ORPHANET; 1 papers
- TCF7L2 (transcription factor 7 like 2): score 0.30; CTD; 1 papers
- MAD1L1 (mitotic arrest deficient 1 like 1): score 0.30; CTD; 1 papers
- PPFIBP2 (PPFIB scaffold protein 2): score 0.30; CTD; 1 papers
- BCAS1 (brain enriched myelin associated protein 1): score 0.30; CTD; 1 papers
- MBD2 (methyl-CpG binding domain protein 2): score 0.30; CTD; 1 papers
- ADGRG1 (adhesion G protein-coupled receptor G1): score 0.30; CTD; 1 papers
- DENND4B (DENN domain containing 4B): score 0.30; CTD; 1 papers
- BCL2L11 (BCL2 like 11): score 0.30; CTD; 1 papers
- TSHZ1 (teashirt zinc finger homeobox 1): score 0.30; CTD; 1 papers
- KDM2A (lysine demethylase 2A): score 0.30; CTD; 1 papers
- LARP4B (La ribonucleoprotein 4B): score 0.30; CTD; 1 papers
- TTC28 (tetratricopeptide repeat domain 28): score 0.30; CTD; 1 papers
- B3GAT1 (beta-1,3-glucuronyltransferase 1): score 0.30; CTD; 1 papers
- HAUS6 (HAUS augmin like complex subunit 6): score 0.30; CTD; 1 papers
- BLTP3A (bridge-like lipid transfer protein family member 3A): score 0.30; CTD; 1 papers
- RNF43 (ring finger protein 43): score 0.30; CTD; 1 papers
- RNLS (renalase, FAD dependent amine oxidase): score 0.30; CTD; 1 papers
- EMSY (EMSY transcriptional repressor, BRCA2 interacting): score 0.30; CTD; 1 papers
- KNL1 (kinetochore scaffold 1): score 0.30; CTD; 1 papers
- FBRSL1 (fibrosin like 1): score 0.30; CTD; 1 papers
- PKNOX2 (PBX/knotted 1 homeobox 2): score 0.30; CTD; 1 papers
- RFX7 (regulatory factor X7): score 0.30; CTD; 1 papers
- SUGCT (succinyl-CoA:glutarate-CoA transferase): score 0.30; CTD; 1 papers
- ATAT1 (alpha tubulin acetyltransferase 1): score 0.30; CTD; 1 papers
- MOB2 (MOB kinase activator 2): score 0.30; CTD; 1 papers
- CDCA7 (cell division cycle associated 7): score 0.30; CTD; 1 papers
- COL23A1 (collagen type XXIII alpha 1 chain): score 0.30; CTD; 1 papers
- RASSF3 (Ras association domain family member 3): score 0.30; CTD; 1 papers
- DUBR (DPPA2 upstream binding RNA): score 0.30; CTD; 1 papers
- OACYLP (O-acyltransferase like, pseudogene): score 0.30; CTD; 1 papers
- MEIS1-AS3 (MEIS1 antisense RNA 3): score 0.30; CTD; 1 papers
- LINC03103 (long independently transcribed non-coding RNA 3103): score 0.30; CTD; 1 papers
- RNU6-148P (RNA, U6 small nuclear 148, pseudogene): score 0.30; CTD; 1 papers
- RNU6-491P (RNA, U6 small nuclear 491, pseudogene): score 0.30; CTD; 1 papers
- RN7SKP114 (RN7SK pseudogene 114): score 0.30; CTD; 1 papers
- RNU6-456P (RNA, U6 small nuclear 456, pseudogene): score 0.30; CTD; 1 papers

UMLS: C2931456
